# photoreceptor cell outer segment organization (GO:0035845)

Organism: Mus musculus
Source: miEAA, GO Annotations indirect mature

microRNAs (5):
mmu-miR-136-5p, mmu-miR-15a-5p, mmu-miR-181a-5p, mmu-miR-223-3p, mmu-miR-34b-5p
